Organism: Homo sapiens
Source: Harmonizome dataset Phosphosite Textmining Biological Term Annotations
Set type: biological term
Association: protein-biological term associations by occurrence of biological term in abstracts of publications describing phosphosite on protein
Measurement: association by text-mining

Genes (47):
MTOR GSK3B GSK3A IGF1R PRKCZ PGR MAPK14 CEACAM1 ARRB1 JUN INSR MAPK3 RPS6KB1 NOS3 IRS1 EIF4EBP1 RPS6KA1 PAK1 MAPK1 TSC2 PTPN11 PRKAA1 AKT1 RICTOR ITGB4
FBXW8 STAT5A PPARG MAPK8 FOXO1 MAPK9 AKT1S1 STAT5B RPS6 PRKCA ELK1 PRKAA2 BLVRA RET AKT2 IRS2 SYK STAT3 SHC1 PIK3R3 PTK2 PPP1R12A

Set: irs-1
insulin receptor substrate 1. This gene encodes a protein which is phosphorylated by insulin receptor tyrosine kinase. Mutations in this gene are associated with type II diabetes and susceptibility to insulin resistance. [provided by RefSeq, Nov 2009] (NCBI Entrez Gene Database, 3667)
